Gene list: Methyltransf 11
Species: Homo sapiens
Database: Enrichr library Pfam Domains 2019
Set type: genes whose proteins contain a domain or belong to a family
Resource: https://pfam.xfam.org/

Genes (9):
ALKBH8 TMT1B NDUFAF5 TMT1A BUD23 CIAPIN1 EEF1AKMT4 TRMT9B METTL13
